retinitis pigmentosa 73
Homo sapiens, Alliance of Genome Resources disease annotations

A retinitis pigmentosa that has material basis in mutation in the HGSNAT gene on chromosome 8p11.

Identifier: DOID:0110389
Synonyms: RP73
Parent terms: is a autosomal recessive disease; is a retinitis pigmentosa
Evidence codes: IAGP association of genotype and phenotype

Associated genes (1):
- HGSNAT (heparan-alpha-glucosaminide N-acetyltransferase): implicated, IAGP
